Set: HMC18
Species: Homo sapiens
Database: Harmonizome dataset CCLE Cell Line Gene Expression Profiles
Description: cell line derived from breast (Cancer Cell Line Encyclopedia)
Set type: cell line
Association: gene-cell line associations by differential expression of gene across cell lines
Measurement: gene expression by microarray

High expression (412):
DLGAP1, NOX3, FOXN2, PPBPP2, RASSF9, FBXO11, LRAT, ADGRL3, HCRTR2, SOCS6, OR8D2, RTTN, PRND, FRMD8, MAP3K20, SDHD, KRR1, RBM34, SLC45A1, SLC4A1AP, LOC100505716, FNDC9, RAB9A, TUBD1, CLCF1,
SYCN, CRISP1, HORMAD2, MAS1, ACOD1, NOXRED1, NPAS2, HEXIM1, CHRNA9, PTPA, DNAJB12, TMC7, OSM, SMAD1, VMP1, SUPT7L, LOC285423, CUEDC1, PPP1R21, RASSF8, CALB1, GLRA1, IGF2BP2-AS1, OR1A1, MMP27,
GPALPP1, C1RL, CTSC, RGS17, RPS6KB1, FAM9C, LMNTD1, LOC100507506, PKD1L1-AS1, LINC00458, OR5I1, FAM222B, PRSS33, RASAL2, SLITRK5, SERPINA3, SPRY2, SERPINA12, SLC6A15, IL13RA1, B4GALNT4, CFAP65, ZC3H13, SMYD1, TSHB,
NUP210P1, SERPINB8, MAS1L, NTS, ADRA1A, TLR8-AS1, TMEM132E, GNAO1-AS1, SLC27A1, EGR4, LINC03122, C11orf42, C4orf17, SPAM1, TAF1L, SLK, FNDC8, ST6GALNAC4, GABRR2, BABAM2, LOC100506470, MYBPC3, PCA3, N4BP2L2, GRIN2B,
LOC100506071, OR52A1, BBS10, PTRH2, GML, TMEM277P, EHBP1, SPINK5, CPB1, CTNNA3, FBXL19-AS1, KNSTRN, CELA3B, MMP20, CCDC59, GALP, BRD7P3, CETN1, SACK1B, IPO7, LIF, BCLAF3, MMD2, LOC100507384, DAW1,
SCG2, FERMT1, TRAV40, KRTAP1-3, FLG2, CLEC4GP1, PSME4, RAB27B, KCNJ5, RHO, SLC39A8, SCGB3A2, SLC19A4P, TRHR, PPP3CA, LOC157273, OFD1, TRABD2A, UBC, PRKCG, OR2W1, TAS2R38, SDR9C7, GRPEL1, CABS1,
ADAM30, ASCL3, LINC01618, ABL1, GLDC, DHRS12, LMOD2, PMP22, SH3KBP1, SPACA1, NEMP2, EHF, MXD4, TARBP1, TRPM8, ACBD4, CEBPB, ERRFI1, FCHO1, SLCO1C1, LOC154872, TTC41P, SPATA8, SACS-AS1, OPTC,
MRPS23, GPR21, STPG3, ODF1, RBM46, ODF4, IER2, ART5, TTLL9, PARK7, IQCF4P, LOC283914, IFT57, DNER, NOP14, LOC100505776, IMP4, DLAT, TMEM95, USF3, DNAJC9-AS1, IFNL2, LINC02860, CDCP1, IL5,
KCNA10, KRT32, SPAG11B, OR5V1, TDRG1, TSNARE1, ATP2B1, KLRB1, MS4A2, CST11, EEIG1, IFNA21, ACSBG2, MRTFB, LOC339298, ZNF778, APLF, NAP1L1, ACSF3, HTR6, PLSCR2, TNFRSF19, PRPS2, CCL25, LOC148709,
H2AC15, CTAGE1, CDC42EP2, ASB14, C11orf16, CLPS, ST7-OT4, LOC100507537, LOC647323, PAX4, LINC00593, ZFYVE28, TIPARP-AS1, MCHR2, RNFT1, PPBP, PID1, LOC100507217, MYOG, IQCF2, TUB, TEX55, KIR2DL4, MYH15, C1R,
LOC100505718, TRAV39, ENTPD6, LYZL4, NME9, PRDM7, NPHS2, ANP32CP, LOC100507477, MOBP, SLC12A1, PDZD9, COLEC10, LOC100507461, PRKACB, STAB2, STATH, PBOV1, OR2C3, PIK3CD-AS1, STPG2, GPR3, ZSCAN23, PIP4P2, HJURP,
EFCAB5, MYF6, WNT1, CLDN19, UNC45B, GRM5, SPINT3, CLTA, SSTR5, IARS1, OR12D3, OSTM1-AS1, C15orf32, IFNGR2, SEMA3D, PRR23E, NDUFB5, RNF133, NRAP, CPN2, PRMT3, C1S, PRPS1L1, NFKB2, LOC441025,
PWRN2, MAP3K20-AS1, C9orf57, GSS, LINC00525, PTPN2, ZRANB2-AS1, STN1, SLC25A37, SLC17A2, ANO7, TRIM48, SLC35F2, TRIB1, TAS2R4, KRTAP4-2, MECR, OSTCP1, ATN1, LOC388942, CNBP, OSMR, LINC01558, CALCR, RFC3,
PSAT1, NOVA2, GLIPR1, OR7A5, KRTAP4-4, LOC729173, GAB4, LOC100505918, CADM2, TRMT10C, RMP64, ENO3, MS4A15, WDR93, TSBP1, LOC400654, PEX5, ZBTB38, C6, PMCHL1, CLEC2B, SYNGAP1, CFAP57, KLF10, BMP15,
OR14J1, PCID2, ALPI, CRYGB, SCD, CASQ1, SESN2, CLEC4D, OR1G1, SPANXA2-OT1, WFDC9, ADIPOQ, GLIPR1L1, MROH2B, HAUS3, TBX6, SLC22A2, ANP32D, SPATA31F1, SULT2A1, PRR30, SPRY1, YPEL2, CALB2, BMERB1,
FBXO40, PLIN3, GART, GRIN3B, OXA1L, OR2L2, NPVF, ACOT6, DUSP7, UBE2NL, KRT19P2, TTLL10, EPX, CNMD, GYPB, PLAC4, SLC14A2, EDDM3A, PPP1R9B, MIXL1, CXXC1P1, SLCO4A1, SLITRK3, CARD18, ERICH6,
CCDC60, GJD2, OR6A2, IER5L, CD163, LIN28A, WDR45, CFAP52, IL22RA2, RBMY3AP, LOC286370, ELMOD1

Low expression (65):
- SMARCB1 (SWI/SNF related BAF chromatin remodeling complex subunit B1)
- NBAS (NBAS subunit of NRZ tethering complex)
- BRK1 (BRICK1 subunit of SCAR/WAVE actin nucleating complex)
- RANBP3 (RAN binding protein 3)
- GTF3C5 (general transcription factor IIIC subunit 5)
- PLEKHA2 (pleckstrin homology domain containing A2)
- ZFYVE19 (zinc finger FYVE-type containing 19)
- POLL (DNA polymerase lambda)
- LASP1 (LIM and SH3 protein 1)
- RIOX1 (ribosomal oxygenase 1)
- DPCD (deleted in primary ciliary dyskinesia homolog (mouse))
- MIF (macrophage migration inhibitory factor)
- GALT (galactose-1-phosphate uridylyltransferase)
- LCMT2 (leucine carboxyl methyltransferase 2)
- CHST14 (carbohydrate sulfotransferase 14)
- MEX3C (mex-3 RNA binding family member C)
- ZNF501 (zinc finger protein 501)
- CCND3 (cyclin D3)
- SNX19 (sorting nexin 19)
- DNAJC4 (DnaJ heat shock protein family (Hsp40) member C4)
- GALR2 (galanin receptor 2)
- SYCE2 (synaptonemal complex central element protein 2)
- AKAP13 (A-kinase anchoring protein 13)
- EHBP1L1 (EH domain binding protein 1 like 1)
- CSRP1 (cysteine and glycine rich protein 1)
- METTL14 (methyltransferase 14, N6-adenosine-methyltransferase non-catalytic subunit)
- CLIC4 (CLIC family member 4)
- SUSD1 (sushi domain containing 1)
- TRAV36DV7 (T cell receptor alpha variable 36/delta variable 7)
- ME2 (malic enzyme 2)
- OST4 (oligosaccharyltransferase complex subunit 4, non-catalytic)
- FAM107B (family with sequence similarity 107 member B)
- ELF4 (E74 like ETS transcription factor 4)
- RPL3L (ribosomal protein L3 like)
- VGLL4 (vestigial like family member 4)
- ATP2B4 (ATPase plasma membrane Ca2+ transporting 4)
- COX8A (cytochrome c oxidase subunit 8A)
- ADD3 (adducin 3)
- TDH (L-threonine dehydrogenase (pseudogene))
- ELAC1 (elaC ribonuclease Z 1)
- RNF114 (ring finger protein 114)
- GPR78 (G protein-coupled receptor 78)
- TJP2 (tight junction protein 2)
- IFI27L2 (interferon alpha inducible protein 27 like 2)
- ZNF136 (zinc finger protein 136)
- TUBGCP5 (tubulin gamma complex component 5)
- RCAN3 (regulator of calcineurin 3)
- AP1G2 (adaptor related protein complex 1 subunit gamma 2)
- SDC4 (syndecan 4)
- BOLA1 (bolA family member 1)
- BLCAP (BLCAP apoptosis inducing factor)
- NDST4 (N-deacetylase and N-sulfotransferase 4)
- ID3 (inhibitor of DNA binding 3)
- GLUL (glutamate-ammonia ligase)
- KCNK4 (potassium two pore domain channel subfamily K member 4)
- ABRACL (ABRA C-terminal like)
- PCDH20 (protocadherin 20)
- PLAA (phospholipase A2 activating protein)
- GON7 (GON7 subunit of KEOPS complex)
- GLMP (glycosylated lysosomal membrane protein)
- GCM2 (GCM transcription factor 2)
- NAT1 (N-acetyltransferase 1)
- SEPTIN9 (septin 9)
- ARHGAP18 (Rho GTPase activating protein 18)
- LOC283693
